Organism: Homo sapiens
Source: Rat Genome Database disease ontology annotations
Evidence codes: IAGP association of genotype and phenotype; IEP expression pattern; ISO sequence orthology

Genes annotated directly (8):
- AICDA (activation induced cytidine deaminase): disease progression, IEP PMID:23028320 | treatment, IEP PMID:22281510
- IDO1 (indoleamine 2,3-dioxygenase 1): ISO PMID:24799604 | disease progression, ISO PMID:23785507
- IRF5 (interferon regulatory factor 5): disease progression, ISO PMID:29046356
- KLRK1 (killer cell lectin like receptor K1): ISO PMID:20130050
- NCR1 (natural cytotoxicity triggering receptor 1): ISO PMID:20130050 | severity, ISO PMID:23602571
- PIK3CG (phosphatidylinositol-4,5-bisphosphate 3-kinase catalytic subunit gamma): ISO PMID:27468760 | severity, IAGP PMID:29867955; ISO PMID:29867955
- TREM1 (triggering receptor expressed on myeloid cells 1): severity, ISO PMID:24453980
- TSLP (thymic stromal lymphopoietin): treatment, ISO PMID:32060507

Disease: swine influenza
An influenza that results in infection located in respiratory tract of pigs and humans, has material basis in Influenza C virus (Gammainfluenzavirus influenzae), or has material basis in Influenza A virus (Alphainfluenzavirus influenzae) including subtypes (H1N1, H1N2, H3N1, H3N2, and H2N3), which are transmitted by direct contact with infected pigs. The infection in humans has symptom fever, has symptom lethargy, has symptom lack of appetite, has symptom coughing, has symptom runny nose, has symptom sore throat, has symptom nausea, has symptom vomiting, and has symptom diarrhea.
Identifier: DOID:0050211
Parent terms: is a influenza
